# PWR-1E

Organism: Homo sapiens
Source: Harmonizome dataset Sanger Dependency Map Cancer Cell Line Proteomics
Set type: cell line
Association: gene-cell line associations by differential expression of genes across cell lines
Measurement: protein expression by mass spectrometry

cell line derived from Non-Cancerous Normal (Cell Model Passports, SIDM01114)

Higher abundance (99):
- MRGBP (MRG domain binding protein)
- MVB12A (multivesicular body subunit 12A)
- FBXO22 (F-box protein 22)
- CCNB1 (cyclin B1)
- GALK1 (galactokinase 1)
- NLRP2 (NLR family pyrin domain containing 2)
- AP1S2 (adaptor related protein complex 1 subunit sigma 2)
- CHEK1 (checkpoint kinase 1)
- TOE1 (target of EGR1, exonuclease)
- YIPF1 (Yip1 domain family member 1)
- IWS1 (interacts with SUPT6H, CTD assembly factor 1)
- TRIM26 (tripartite motif containing 26)
- TCF3 (transcription factor 3)
- EXOSC8 (exosome component 8)
- TBC1D10B (TBC1 domain family member 10B)
- ZFTRAF1 (zinc finger TRAF-type and ring finger containing 1)
- MYL6 (myosin light chain 6)
- SDE2 (spliceosome associated SDE2)
- UQCC3 (ubiquinol-cytochrome c reductase complex assembly factor 3)
- TP53 (tumor protein p53)
- CAVIN2 (caveolae associated protein 2)
- MYH1 (myosin heavy chain 1)
- QSER1 (glutamine and serine rich 1)
- DYNC1LI2 (dynein cytoplasmic 1 light intermediate chain 2)
- RTTN (rotatin)
- ABL2 (ABL proto-oncogene 2, non-receptor tyrosine kinase)
- TCERG1 (transcription elongation regulator 1)
- C1D (C1D nuclear receptor corepressor)
- EXOSC7 (exosome component 7)
- UBE2C (ubiquitin conjugating enzyme E2 C)
- FAM117B (family with sequence similarity 117 member B)
- RNF185 (ring finger protein 185)
- USP10 (ubiquitin specific peptidase 10)
- BPTF (bromodomain PHD finger transcription factor)
- ANKH (ANKH inorganic pyrophosphate transport regulator)
- NMRAL1 (NmrA like redox sensor 1)
- PARN (poly(A)-specific ribonuclease)
- BACC1 (BPTF associated chromatin complex component 1)
- ANKFY1 (ankyrin repeat and FYVE domain containing 1)
- ZMAT2 (zinc finger matrin-type 2)
- MYL11 (myosin light chain 11)
- PDLIM7 (PDZ and LIM domain 7)
- GAA (alpha glucosidase)
- HLA-G (major histocompatibility complex, class I, G)
- PDP1 (pyruvate dehydrogenase phosphatase catalytic subunit 1)
- IRAK2 (interleukin 1 receptor associated kinase 2)
- MYH11 (myosin heavy chain 11)
- MIR3910-2 (microRNA 3910-2)
- NFATC2IP (nuclear factor of activated T cells 2 interacting protein)
- PMF1 (polyamine modulated factor 1)
- DHX8 (DEAH-box helicase 8)
- KIAA1671 (KIAA1671)
- TP53BP1 (tumor protein p53 binding protein 1)
- BOD1L1 (biorientation of chromosomes in cell division 1 like 1)
- TRAPPC4 (trafficking protein particle complex subunit 4)
- HLA-B (major histocompatibility complex, class I, B)
- TCF25 (TCF25 ribosome quality control complex subunit)
- TONSL (tonsoku like, DNA repair protein)
- YWHAH (tyrosine 3-monooxygenase/tryptophan 5-monooxygenase activation protein eta)
- NECAB2 (N-terminal EF-hand calcium binding protein 2)
- CACNA1F (calcium voltage-gated channel subunit alpha1 F)
- EXOSC6 (exosome component 6)
- CAST (calpastatin)
- KRT84 (keratin 84)
- ARFGEF1 (ARF guanine nucleotide exchange factor 1)
- GNL3L (G protein nucleolar 3 like)
- UBXN6 (UBX domain protein 6)
- LRRC7 (leucine rich repeat containing 7)
- CIT (citron rho-interacting serine/threonine kinase)
- NUSAP1 (nucleolar and spindle associated protein 1)
- RAD50 (RAD50 double strand break repair protein)
- SAMHD1 (SAM and HD domain containing deoxynucleoside triphosphate triphosphohydrolase 1)
- CAMSAP2 (calmodulin regulated spectrin associated protein family member 2)
- DNAJC17 (DnaJ heat shock protein family (Hsp40) member C17)
- NEK5 (NIMA related kinase 5)
- FLYWCH2 (FLYWCH family member 2)
- PRC1 (protein regulator of cytokinesis 1)
- PRKAR1B (protein kinase cAMP-dependent type I regulatory subunit beta)
- OGFR (opioid growth factor receptor)
- EHD4 (EH domain containing 4)
- LOXL2 (lysyl oxidase like 2)
- PPWD1 (peptidylprolyl isomerase domain and WD repeat containing 1)
- EFHD2 (EF-hand domain family member D2)
- MYH9 (myosin heavy chain 9)
- MED14 (mediator complex subunit 14)
- EXOSC10 (exosome component 10)
- CPNE1 (copine 1)
- FN1 (fibronectin 1)
- ADAMTS12 (ADAM metallopeptidase with thrombospondin type 1 motif 12)
- CRK (CRK proto-oncogene, adaptor protein)
- MYL9 (myosin light chain 9)
- USP19 (ubiquitin specific peptidase 19)
- TK1 (thymidine kinase 1)
- LLGL1 (LLGL scribble cell polarity complex component 1)
- LSM14B (LSM family member 14B)
- BARD1 (BRCA1 associated RING domain 1)
- ABHD16A (abhydrolase domain containing 16A, phospholipase)
- MPHOSPH6 (M-phase phosphoprotein 6)
- SRA1 (steroid receptor RNA activator 1)

Lower abundance (98):
ABHD6, ABT1, ALDH1L1, ANKRD30B, ARHGAP12, ARMC10, AUP1, CASC3, CCDC47, CD55, CHAC2, CHCHD1, COQ3, COX6A1, CPT2, CRLF3, DKC1, DNAJC30, DNTTIP2, DPAGT1, DUS3L, EMG1, ETV6, FAM20B, FECH,
FER1L4, FHL3, GATB, GLE1, H6PD, HAUS7, HSP90AB4P, INTS3, ISCA1, JAK1, KANK1, LAMB2, LYSMD1, MED20, MIR4645, MLH1, MPPE1, MRPL3, MRPL51, MRTO4, NAA40, NDC1, NDUFS7, NGLY1, NKRF,
NOC3L, NOL10, NOP10, NOP14, NUDT19, PAK1IP1, PCF11, PEG10, POLR1D, POLR2E, POLR2G, PPAN, PRADC1, PRP4K, PTPRE, RFFL, RPL13A, RPP25, RPP30, RRP8, RTCA, SEC63, SEL1L, SERPINB1, SETD2,
SGSH, SH3RF1, SLC44A2, SMIM20, SMYD5, STT3B, SUPV3L1, TAF9B, TFRC, THOC5, TMEM209, TMX2, TRMT10C, TTI1, TTN, UBA5, UROS, USF1, USP15, VKORC1L1, WDR75, ZC3HC1, ZMYM2

Link: https://cellmodelpassports.sanger.ac.uk/passports/SIDM01114
